Organism: Homo sapiens
Source: Enrichr library Rummagene kinases
Set type: gene sets mined from supplementary tables of open-access papers
Resource: https://rummagene.com/

Genes (15):
ADARB1 ATXN7L2 B4GALT1 CAMTA2 CUL1 DISP2 DYDC2 FTH1 GPATCH11 KCTD3 KIF22 TMEM87A UBE2D3 UHMK1 ZNF579

Gene list: PMC4537001-oncotarget-06-13088-s001.pdf-18-STK16 STK16
Study: PMC4537001
